# Hyperconvex fingernails

Organism: Homo sapiens
Source: Human Phenotype Ontology gene annotations

When viewed on end (with the finger tip pointing toward the examiner's eye) the curve of the fingernail forms a tighter curve of convexity.

Genes with this phenotype in their diseases (10):
- CPLX1 (complexin 1): Wolf-Hirschhorn syndrome (OMIM:194190)
- CTBP1 (C-terminal binding protein 1): Wolf-Hirschhorn syndrome (OMIM:194190)
- FGFRL1 (fibroblast growth factor receptor like 1): Wolf-Hirschhorn syndrome (OMIM:194190)
- LETM1 (leucine zipper and EF-hand containing transmembrane protein 1): Wolf-Hirschhorn syndrome (OMIM:194190)
- MBTPS2 (membrane bound transcription factor peptidase, site 2): Ichthyosis follicularis-alopecia-photophobia syndrome (ORPHA:2273, frequent)
- NSD2 (nuclear receptor binding SET domain protein 2): Wolf-Hirschhorn syndrome (OMIM:194190)
- PLEC (plectin): Epidermolysis bullosa simplex with muscular dystrophy (ORPHA:257, very frequent)
- PTDSS1 (phosphatidylserine synthase 1): Lenz-Majewski hyperostotic dysplasia (ORPHA:2658, occasional)
- RPS6KA3 (ribosomal protein S6 kinase A3): Coffin-Lowry syndrome (OMIM:303600); Coffin-Lowry syndrome (ORPHA:192, frequent)
- WHCR (Wolf-Hirschhorn syndrome): Wolf-Hirschhorn syndrome (OMIM:194190)

Identifier: HP:0001812
Synonyms: Tubular fingernails
Parent terms: is a Hyperconvex nail
